Organism: Homo sapiens
Source: DISEASES (Jensen lab), experiments channel; confidence from 1 to 5

Genes annotated directly: confidence 1, TIGA (28):
ATAD2B, CDK5RAP3, COPZ2, GABRA2, GABRG1, GLS, KLHL29, KRTAP11-1, KRTAP21-1, KRTAP21-2, KRTAP21-3, KRTAP7-1, KRTAP8-1, NAB1, NEMP2, NFE2L1, PCDH7, PNPO, PRR15L, PTPRK, SCN1A, SP2, SP6, STMND1, THEMIS,
TRIM36, TTC21B, VRK2

Term: Idiopathic Generalized Epilepsy
This s a type of epilepsy where seizures originate from both sides of the brain simultaneously, with no identifiable structural abnormality. It is characterized by generalized seizures, including absence, myoclonic, and generalized tonic-clonic seizures. IGE is often considered genetic, with a predisposition to seizures due to genetic factors.
Identifier: DOID:9009315
Synonyms: EIG; genetic generalized epilepsy; primary generalized epilepsy
Parent terms: is a generalized epilepsy
